Organism: Escherichia coli K-12
Source: Gene Ontology annotations
Aspect: molecular function
Evidence codes: IBA biological aspect of ancestor; IDA direct assay; IEA electronic annotation

Genes annotated directly (1):
- lsrG: enables, IDA PMID:21454635; IEA; IBA

GO term: (4S)-4-hydroxy-5-phosphonooxypentane-2,3-dione isomerase activity
Catalysis of the reaction: (2S)-2-hydroxy-3,4-dioxopentyl phosphate = 3-hydroxy-2,4-dioxopentyl phosphate.
Identifier: GO:0002952
Parent terms: is a intramolecular oxidoreductase activity, interconverting aldoses and ketoses
